Therapeutic Target Database, clinical trial target

Drugs by highest clinical status
Phase 3: Cilengitide (modulator)
Phase 2: Intetumumab (modulator); VLTS-589 (modulator); Fluciclatide F-18 (modulator); ATN-161 (antagonist)
Phase 1/2: SF0166 (antagonist)
Phase 1: AMEP (modulator)
Discontinued in Phase 2: Vitaxin (modulator)
Discontinued in Phase 1: SB-273005 (modulator); SB-267268 (modulator)
Terminated: PS-388023 (modulator)
Investigative: IS20I (antagonist); 18F-SMIBR-K5 (modulator)

Function: Receptor for phagocytosis on macrophages or dendritic cells. In cancer and other diseases, its role in angiogenesis is directly responsible to providing blood supply to problematic overgrowths.
Class: Integrin
Synonyms: Integrin alphaVbeta3; Integrin alpha-v beta-3; Integrin alpha V beta 3; Alpha(v)beta(3) Integrin; Alpha v beta 3 integrin
Gene: ITGAV-ITGB3
Target: Integrin alpha-V/beta-3 (ITGAV/B3)
